# Generalized galactose epimerase deficiency

Organism: Homo sapiens
Source: Orphanet rare diseases and associated genes

Associated genes (1):
- GALE (UDP-galactose-4-epimerase): disease-causing germline mutation(s)

Identifier: ORPHA:308487
Parent terms: is a Galactose epimerase deficiency
